Organism: Homo sapiens
Source: Human Phenotype Ontology gene annotations

Genes with this phenotype in their diseases (1):
- NHS (NHS actin remodeling regulator): Nance-Horan syndrome (OMIM:302350, 3/3); Nance-Horan syndrome (ORPHA:627, occasional)

Phenotype: Mulberry molar
Mulberry molars are irregular teeth generally affecting the first molars and are characterized by a grossly deformed crown imitating, as the name implies, the surface of a mulberry.
Identifier: HP:0011092
Parent terms: is a Abnormal molar morphology; is a Supernumerary cusp
